# GOBP_REGULATION_OF_EXTRACELLULAR_MATRIX_ORGANIZATION

Organism: Mus musculus
Source: MSigDB 2026.2.Mm, GO biological process

regulation of extracellular matrix organization

Members (72):
- Lamb2 (laminin, beta 2)
- Clasp1 (CLIP associating protein 1)
- Sema5a (sema domain, seven thrombospondin repeats (type 1 and type 1-like), transmembrane domain (TM) and short cytoplasmic domain, (semaphorin) 5A)
- Lrp1 (low density lipoprotein receptor-related protein 1)
- Cflar (CASP8 and FADD-like apoptosis regulator)
- Il6 (interleukin 6)
- Dpp4 (dipeptidylpeptidase 4)
- Zfp469 (zinc finger protein 469)
- Abl1 (Abl proto-oncogene 1, non-receptor tyrosine kinase)
- Tgfb2 (transforming growth factor, beta 2)
- Ric1 (RAB6A GEF complex partner 1)
- Lama1 (laminin, alpha 1)
- Tnfrsf1b (tumor necrosis factor receptor superfamily, member 1b)
- Fap (fibroblast activation protein)
- Agt (angiotensinogen)
- Notch1 (notch 1)
- Colgalt1 (collagen beta(1-O)galactosyltransferase 1)
- Sox9 (SRY (sex determining region Y)-box 9)
- Rb1 (RB transcriptional corepressor 1)
- Pdpn (podoplanin)
- Angptl7 (angiopoietin-like 7)
- Tie1 (tyrosine kinase with immunoglobulin-like and EGF-like domains 1)
- Ets1 (Ets proto-oncogene 1, transcription factor)
- Timp3 (tissue inhibitor of metalloproteinase 3)
- Cst3 (cystatin C)
- Tgfbr1 (transforming growth factor, beta receptor I)
- Ier3ip1 (immediate early response 3 interacting protein 1)
- Gdpd2 (glycerophosphodiester phosphodiesterase domain containing 2)
- Meltf (melanotransferrin)
- Reck (reversion-inducing-cysteine-rich protein with kazal motifs)
- Ndrg4 (N-myc downstream regulated gene 4)
- Cttn (cortactin)
- Lama2 (laminin, alpha 2)
- Itgb3 (integrin beta 3)
- Has2 (hyaluronan synthase 2)
- Clasp2 (CLIP associating protein 2)
- Adtrp (androgen dependent TFPI regulating protein)
- Smad3 (SMAD family member 3)
- Plau (plasminogen activator, urokinase)
- Carmil2 (capping protein regulator and myosin 1 linker 2)
- Axin2 (axin 2)
- Abl2 (ABL proto-oncogene 2, non-receptor tyrosine kinase)
- Col6a1 (collagen, type VI, alpha 1)
- Antxr1 (anthrax toxin receptor 1)
- Ddr1 (discoidin domain receptor family, member 1)
- Fscn1 (fascin actin-bundling protein 1)
- Efemp2 (epidermal growth factor-containing fibulin-like extracellular matrix protein 2)
- Mad2l2 (MAD2 mitotic arrest deficient-like 2)
- Prdm5 (PR domain containing 5)
- Stat3 (signal transducer and activator of transcription 3)
- Bmp2 (bone morphogenetic protein 2)
- Lamb1 (laminin B1)
- Cpb2 (carboxypeptidase B2)
- Tgfb1 (transforming growth factor, beta 1)
- Popdc1 (popeye domain cAMP effector 1)
- Tnxb (tenascin XB)
- Rgcc (regulator of cell cycle)
- Tgfbr3 (transforming growth factor, beta receptor III)
- Tcf15 (transcription factor 15)
- Chadl (chondroadherin-like)
- Pparg (peroxisome proliferator activated receptor gamma)
- Lemd3 (LEM domain containing 3)
- Plaur (plasminogen activator, urokinase receptor)
- Slc2a10 (solute carrier family 2 (facilitated glucose transporter), member 10)
- Aebp1 (AE binding protein 1)
- Fgfr4 (fibroblast growth factor receptor 4)
- Tnfrsf1a (tumor necrosis factor receptor superfamily, member 1a)
- Nid1 (nidogen 1)
- Ddr2 (discoidin domain receptor family, member 2)
- Lamc1 (laminin, gamma 1)
- Emilin1 (elastin microfibril interfacer 1)
- Smad4 (SMAD family member 4)

Exact source: GO:1903053
